Sos1
Mus musculus, miEAA, NPInter mature

microRNAs (8):
mmu-miR-1931, mmu-miR-300-3p, mmu-miR-1948-3p, mmu-miR-488-3p, mmu-miR-23a-3p, mmu-miR-322-3p, mmu-miR-23b-3p, mmu-miR-331-3p
